Compounds and their targets, Probes & Drugs
Organism: Homo sapiens

PROTAC-AR-Degrader-4: AR (degrader)
ARD-266: AR (degrader, antagonist; cellular pActivity 9.3)
DIMETHYLCURCUMIN: AR (degrader, inhibitor; drug target)
ARCC-4: AR (degrader; cellular pActivity 7.87)
Bavdegalutamide: AR (degrader; cellular pActivity 8.44)
CALUSTERONE: AR (inhibitor)
LUPROSTIOL: AR (inhibitor)
Chromanol: AR (inhibitor, antagonist; drug target)
FLUDROCORTISONE: AR (inhibitor; biochemical pActivity 4.63); NR3C1 (agonist; biochemical pActivity 8.6); NR3C2 (agonist; biochemical pActivity 9.92)
ZANOTERONE: AR (inhibitor; biochemical pActivity 5.7)
BMS-564929: AR (inhibitor; biochemical pActivity 8.68; cellular pActivity 8.68)
LGD-2226: AR (inhibitor; biochemical pActivity 9.0; cellular pActivity 9.26)
PF-06260414: AR (modulator)
AZD3514: AR (modulator; biochemical pActivity 5.48; cellular pActivity 5.7; drug target)
ENOBOSARM: AR (modulator; biochemical pActivity 7.7; cellular pActivity 8.47; drug target)
LGD2941: AR (modulator; biochemical pActivity 8.19; drug target); NR3C1 (biochemical pActivity 5.08); PGR (biochemical pActivity 5.6)
MK-0773: AR (modulator; cellular pActivity 7.51; drug target)
GLPG-0492: AR (modulator; drug target)
LY-2452473: AR (modulator; drug target)
HE3235: AR (modulator; drug target)
QS11: ARFGAP1 (biochemical pActivity 6.3); ARF1 (cellular pActivity 6.21)
EXEBRYL-1: ARG1 (biochemical pActivity 4.16)
L-2-aminopimelic acid: ARG1 (biochemical pActivity 4.52)
PTI-110: ARG1 (biochemical pActivity 4.7); APP (inhibitor)
nor-NOHA: ARG1 (biochemical pActivity 6.29); ARG2 (inhibitor; biochemical pActivity 7.29)
S-(2-boronoethyl)-L-cysteine: ARG1 (biochemical pActivity 6.57); ARG2 (biochemical pActivity 7.52)
CB-1158 analog (hydrochloride): ARG1 (biochemical pActivity 7.07); ARG2 (biochemical pActivity 6.53)
ARG1-IN-1 (hydrochloride): ARG1 (biochemical pActivity 7.54; cellular pActivity 6.44)
OATD-02 (hydrochloride): ARG1 (biochemical pActivity 7.7); ARG2 (biochemical pActivity 7.41)
A1P: ARG1 (inhibitor; biochemical pActivity 5.55)
Arginase inhibitor 1: ARG1 (inhibitor; biochemical pActivity 6.65; cellular pActivity 5.52); ARG2 (inhibitor; biochemical pActivity 6.29)
ABH: ARG2 (biochemical pActivity 5.72); ARG1 (biochemical pActivity 5.97)
NUMIDARGISTAT: ARG2 (biochemical pActivity 6.53); ARG1 (biochemical pActivity 7.07; cellular pActivity 4.5)
PD181508: ARG2 (biochemical pActivity 7.05); CA2 (biochemical pActivity 4.74); CA1 (biochemical pActivity 5.07)
ABH: ARG2 (inhibitor; biochemical pActivity 8.07); ARG1 (inhibitor; biochemical pActivity 8.3; cellular pActivity 5.84); ARG (biochemical pActivity 4.98)
Rhosin: ARHGEF12 (biochemical pActivity 5.0)
Y16: ARHGEF12 (biochemical pActivity 6.16); NR1H4 (cellular pActivity 5.29)
NEO-811: ARNT (binding agent)
HIF-2α-IN-3: ARNT (biochemical pActivity 6.4); EPAS1 (biochemical pActivity 6.4)
TC-S 7009: ARNT (biochemical pActivity 7.0); EPAS1 (biochemical pActivity 7.0)
